# PURG (purine rich element binding protein G)

Organism: Homo sapiens
Source: ChEA3 tissue library, all tissues
Content: genes co-expressed with the factor in samples of this tissue

Co-expressed genes (300):
TUBA1A RUFY3 ELAVL3 CTNND2 MAP2 NME7 TTC3 INA GAP43 FZD3 ELAVL4 TUBB2B CRMP1 NKAIN1 SRGAP3 ADGRL3 MAGED4B ATCAY TAGLN3 NCAM1 ST8SIA2 DPYSL4 MAP6 PAK3 AUTS2
STMN2 ELAVL2 NOVA1 PHF21B JPT1 PAK5 ZFHX4 STOX2 MLLT11 DUSP8P1 DPYSL5 SBK1 CSRNP3 TTBK1 MAPK10 MAP1B GDAP1L1 GSTA4 CEP170 GNG2 TMSB15B TUBB2A PPFIA2 GPM6A SCRT1
GNG3 FNBP1L SEMA5B CDH2 BEX1 CCNI DPYSL3 TNRC6C MORN4 FEZ1 PCDHB2 HMGN1P8 NREP MAPK8 MSANTD3-TMEFF1 BASP1 SOX11 SRRM4 ANK2 BEX4 ATL1 NSG2 HCN3 SYT11 CDK5R1
POU3F2 CELF4 TMSB15A WSB1 ATAT1 ADGRB3 UBE2E3 TUBB3 DYNC1I2 RCN2 MYT1 MATCAP1 TRIM46 DRAXIN PGAP1 SEPTIN3 FXYD6 POU3F3 KIF21A CTNNA2 SRP14 ABI2 BEX3 KIF5C KCNH8
KALRN KIF1B KIAA1549 PNMA8A RTN1 RBFOX2 TPT1P1 ROBO1 CHD7 DCLK2 TRIM36 NRXN1 SYT1 NDN ENO2 RP11-325O24.5 SVBP VANGL2 GALNT8 LHX2 MEX3A FAM171A1 KIAA0408 FUT9 IFT81
NRG3 TMEM35A MAGED4 PFN2 CELF5 CELF3 CLASP2 KIDINS220 KLHL35 ZNF536 BRSK2 TMSB10 H3-3A BARHL2 STMN1 SAT2 SCN2A TRAPPC13P1 CTXN3 RPAIN RPS15AP18 NMNAT2 MAGI1 THSD7A DNER
TCAF1 CHRNA4 LEMD1 CHRNA7 ZIC1 INSM1 BMERB1 NINL RPS12P31 SYNGR3 SCN3A KLC1 SV2A RTN4R NHLH1 HSDL1 CCDC184 ZNF462 RIC3 DCLK1 REEP2 CAMTA1 SSBP3 ZC2HC1A DCC
OLFM1 STMN4 PGM2L1 KIF3C PCBP4 KCNT2 SANBR ANKRD46 TMEM108 TFAP2B FBXO21 TMEM169 TTC9B PCDHB3 ZNF618 PKIA DENND2A MAPT EPHB2 GAREM2 PTPRD CAMK2N2 DDAH2 JAKMIP2 TMEM200C
DCTN3 SHC3 PCDHAC1 LRRIQ1 ME2P1 ZNF428 WASF1 FAT3 PCDHB15 SOX1 TERF2IP FAM171A2 YWHAQ GDAP1 SKOR2 CDH4 NR2F1 TCEAL7 NLGN3 NRXN2 UCHL1 ITSN1 SUDS3P1 FAM131B DISP2
NGRN RIMS2 FAM110B MYEF2 GPC2 NEXMIF ZNF117 APC NSG1 NACAD APBA2 MARCKSL1 AKAP9 ZNF423 PNMA2 IGFBPL1 EPHA3 TTLL7 TENM2 PHYHIPL SERTAD4 NDRG4 MACROH2A2 CEP97 RP11-382A20.3
TENM4 CNIH2 KDM5B REEP1 SEC62 SVOP RSF1 LRFN5 ZNF677 CTD-3105H18.16 KHDRBS2 SEC61A2 DNAAF9 AC021106.1 ZNF738 RAB6B NRXN3 PRR36 ADD2 ERC2 PSD2 RP11-807H22.5 CNTNAP2 HDAC2 RGS17
NAV1 EFR3B HMGCS1 CCDC112 AGPAT4 CSRP2 FBXO16 ZFTA SCHIP1 PNMA1 POLB FBLL1 HMGB3P9 VPS37D FBXL2 ZSCAN18 SLC17A6 SYT3 CBLN2 SOX4 FSD1L CHL1 KIF3A SRSF12 TET1
